Phenotype: Brainstem dysplasia
Species: Homo sapiens
Database: Human Phenotype Ontology gene annotations
Description: A developmental structural anomaly of the stalk-like part of the brain that comprises the midbrain (aka mesencephalon), the pons (aka pons Varolii), and the medulla oblongata, and connects the cerebral hemispheres with the cervical spinal cord.
Identifier: HP:0002508
Synonyms: Brainstem hypoplasia/dysplasia; Malformation of brainstem structures
Parent terms: is a Abnormal brainstem morphology

Genes with this phenotype in their diseases (4):
- INPP5E (inositol polyphosphate-5-phosphatase E): Joubert syndrome 1 (OMIM:213300)
- RPGRIP1L (RPGRIP1 like): Joubert syndrome 7 (OMIM:611560)
- SNAPIN (SNAP associated protein): neurodevelopmental disorder with structural brain abnormalities and craniofacial abnormalities (OMIM:621393, 1/1)
- TMEM216 (transmembrane protein 216): Joubert syndrome 2 (OMIM:608091)
